Gene list: Patent ductus arteriosus
Species: Homo sapiens
Database: Enrichr library Rare Diseases GeneRIF ARCHS4 Predictions
Set type: genes associated with a disease
Resource: https://www.ncbi.nlm.nih.gov/gene/about-generif

Genes (200):
SPSB1, CYP2C8, ARHGAP31, CYP4A22, RP4-608O15.3, AKR1C4, INHBC, CYP2C18, FMO5, ACSM2A, KNG1, EPHX1, C1S, CES1, ADH1C, C8A, APCS, C8B, GLYAT, ACSM2B, FGL1, ITIH1, CYP2J2, SLC22A1, C3,
SELENOP, ACOX2, APOH, TMEM127, CYP2C9, SULT2A1, C9, AFM, F11, OSGIN1, HPD, SLC25A47, TMEM176A, MBL2, SLC10A1, MAT1A, ADH1A, PAH, SERPINC1, TMPRSS6, POR, ALDH4A1, C1RL, SERPINA4, CYP2D6,
ZC3H12A, HP, FGA, RP5-966M1.6, C3P1, C6, CYP8B1, HAO2, AMDHD1, OAF, ANO6, ADH4, SEC16B, TNS1, PLGLB2, VNN1, TLN1, ACSM5, AGXT, MTND4P20, ABCG8, ACOT12, F13B, C4B, MAPKAPK2,
FGG, TGOLN2, HPX, PROS1, FURIN, LRG1, TBC1D2B, TOM1, ITIH4, ENTPD5, PXDC1, C4A, ABCB11, BHMT2, UGT2B4, ADH6, NR1H4, ALB, AGXT2, GNS, HGD, HGFAC, IL13RA1, APOC4-APOC2, SERPINA1,
ADH1B, CFB, C2, CFH, SAA4, CYP2A6, TNIP1, HPN, SBNO2, SDS, CYP4F2, CFHR4, BCL3, FGB, LAMP1, AADAC, ABCB4, C4BPA, PCK1, F7, F9, PON1, GJB1, UROC1, GBP7,
SLC28A1, OTC, F12, UGT2B10, FOSL2, CPB2, G6PC1, APOC2, APOC3, TDO2, CFHR2, SERPING1, ARG1, SERPIND1, HPR, RRBP1, MST1, SLC2A2, F2, PRODH2, SERPINF2, ASGR2, NR1I2, CYP2E1, UGT2B7,
CEBPB, GLYCTK, FTCD, ORM1, CFHR5, CFHR3, PROC, ANG, AMBP, TAT, SLC38A3, APOC1, LRP1, STOM, RXRA, ORM2, ARHGEF11, FMO3, SLCO1B1, HRG, CFHR1, C5, MASP2, ANGPTL3, DPYS,
HSD17B6, ACAA1, UGT1A4, CYP27A1, HAO1, ITIH3, C1R, NUCB1, GNMT, ACSL1, AOX1, MAOB, GYS2, CFI, PLG, CTSA, H6PD, APOA5, MGAT1, VTN, BAAT, SLC22A7, TMBIM1, CYP4A11, LAMB2
